# CD8+ T cell, Lung, Lung Adenocarcinoma

Organism: Homo sapiens
Source: CellMarker 2.0
Tissue: Lung
Condition: Lung Adenocarcinoma

Marker genes (4):
- CD8B (CD8 subunit beta): review (PMID 33783985)
- CD3E (CD3 epsilon subunit of T-cell receptor complex): experiment (PMID 34663877)
- CD8A (CD8 subunit alpha): experiment (PMID 34663877)
- CCL5 (C-C motif chemokine ligand 5): experiment (PMID 34663877)

Cell Ontology: CL:0000625
Papers: Landscape and dynamics of single tumor and immune cells in early and advanced-stage lung adenocarcinoma. Clinical and translational medicine 2021 (PMID 33783985) | Single-cell RNA sequencing reveals distinct tumor microenvironmental patterns in lung adenocarcinoma. Oncogene 2021 (PMID 34663877)
